Organism: Bos taurus
Source: Gene Ontology annotations
Aspect: molecular function
Evidence codes: IBA biological aspect of ancestor; IEA electronic annotation

Genes annotated directly (2):
- INPP5J (inositol polyphosphate-5-phosphatase J): enables, IBA
- INPP5K (inositol polyphosphate-5-phosphatase K): enables, IEA

Further genes annotated to more specific terms (8):
- INPP1 (inositol polyphosphate-1-phosphatase)
- INPP5A (inositol polyphosphate-5-phosphatase A)
- INPP5B (inositol polyphosphate-5-phosphatase B)
- INPP5E (inositol polyphosphate-5-phosphatase E)
- INPPL1
- OCRL (OCRL inositol polyphosphate-5-phosphatase)
- SYNJ1 (synaptojanin 1)
- SYNJ2 (synaptojanin 2)

GO term: inositol trisphosphate phosphatase activity
Catalysis of the reaction: myo-inositol trisphosphate + H2O = myo-inositol bisphosphate + phosphate.
Identifier: GO:0046030
Synonyms: IP(3) phosphatase activity; IP3 phosphatase activity
Parent terms: is a inositol phosphate phosphatase activity
Child terms with annotated genes: inositol-polyphosphate 5-phosphatase activity (9); inositol-1,3,4-trisphosphate 1-phosphatase activity (1)
